Organism: Homo sapiens
Source: ChEA3 tissue library, breast
Content: genes co-expressed with the factor in samples of this tissue

Co-expressed genes (300):
RP11-586D5.3, ANXA2, CTD-2144E22.11, PRDX3, PFDN1, HDAC3, PGAM1, LRRC42, SLC16A3, CH507-42P11.2, PFN1, NMU, EIF6, CCDC51, EIF3I, PTTG1, PSMD2, PRSS23, RP11-23J9.6, MGAT2, OXSM, NDUFA8, C1QBP, PSMD13, TYMS,
RP11-168A11.4, RP11-84C10.1, ERAL1, PRMT5, DCUN1D5, MDH1, C5orf15, RP3-461F17.3, CDC20, SLC35F2, RRM1, ARPC3, TVP23C-CDRT4, PSMB6, MRPL16, XRCC4, AATF, PPM1AP1, TOMM34, NPM1, FKBPL, HSF2BP, FH, ZDHHC16, EIF5A,
TFB2M, MAGOH, WBP1LP2, CCT8, CCT7, RP11-453E17.3, PSMB7, PPIL1, EBNA1BP2, RPL26L1, TBCE, PSME3, CHTF8, AASDHPPT, TIMM23, ELOVL1, GS1-309P15.3, THYN1, BTF3, WDR54, RAB34, PIGV, CCNB1, CLIC1, GPN3,
RP11-408P14.1, EFTUD2, BBS7, PSMC3IP, TMED9, RP11-599B13.8, PPP5C, AURKB, PPIH, NCAPG, RP11-710N8.3, HPF1, PFDN6, AC010547.9, ZW10, CTNNBL1, MRPL39, CTNNAL1, ATP5MC1, AC092933.3, TMEM92, VDAC1, CIAPIN1, UBE2C, SRP68,
MRPS27, MCMBP, S100A3, XRCC6, CDCA7L, CLP1, CPOX, DEPDC1B, VPS25, RP11-73M18.2, TUBG1, IMPDH2, H2AZ1, PSMA1, THOC3, BNIP3, PGBD1, SNRPB, ARF4, SERPINE1, KPNB1, CCT3, IMMT, ERLIN1, MRPL24,
MSANTD4, EIF4A1, CEP55, CENPQ, ADPRS, SLC25A3, CDK7, CKS1B, DUSP12, SDHD, CDC123, ZC3HC1, SMIM13, UCHL3, HNRNPM, PRDX1, HARS1, SNRPC, TMEM177, S100A6, GALE, SLBP, RTCB, RARS1, TIMM17A,
RP11-411G2.1, NUF2, CDCA8, MRPL17, CDC26, CSTF2, CTD-2514C3.1, ASS1P12, MINPP1, RP11-420C9.1, UTP4, NDUFS4, UBLCP1, CRYZ, SSRP1, LGALS1, UBE2E1, LBR, PSMB1, RAD17, POC1A, HDHD5, KIF2C, COMMD8, SRGAP2D,
GFM2, AC009963.4, TUBA1C, MANBAL, DUSP14, DTYMK, ZWINT, RP1-186E20.1, BANF1, CCDC71, PARS2, AJUBA, RDH14, BUB3, PFN1P6, NDUFB8, SLC25A1P5, ALKBH8, TMEM14C, PGK1, BYSL, OR52I1, PDHB, SNAPC1, ATP6V1D,
TLCD3A, CORO1C, ABC8-43014700C16.1, IKBIP, NT5E, MRPL15, NAGS, TRGJ1, TRGJ2, YWHAE, GSTO1, TPI1, ACTG1, LMAN2L, DKK1, HMGN4, FBXO8, ABCE1, PGM5P4, GOLGA8H, GAR1, IFRD2, IARS2, GSS, KNSTRN,
ATP5PO, GRSF1, ZDHHC6, FTSJ1, GRPEL1, CCNA2, CDC45, EIPR1, AC004231.7, HMGB2, NDUFV2P1, DCPS, CDCA5, PKM, GBE1, SARNP, CTPS1, TTC27, ENO1, DDOST, MAD2L1, ELP5, ADPRM, KTI12, ADORA2B,
CDC25A, GPR17, PVR, LDHA, GHITM, HYLS1, E2F7, RP11-852E15.1, ATP5F1B, NOP16, GMNN, AC009237.17, AC009238.7, SDHB, SNRPGP17, DNAJC9, GGH, MED27, TXN, COPS8, PSMC3, SLC20A1, COQ2, HPCAL1, FZD2,
BTBD10, PGM1, TK1, SEM1P1, NUDT5, RRAGA, BABAM1, ANKRD1, GLRX3, CDC23, GLRX2, GLMN, AVEN, SPDL1, MT1E, MAT2B, SLC36A4, ATXN10, ADAM21, TCTN3, PI4K2B, CYCSP6, JRKL, PFKP, PCNA

Transcription factor: TAL2 (TAL bHLH transcription factor 2)
